Organism: Homo sapiens
Source: Harmonizome dataset CCLE Cell Line Gene CNV Profiles
Set type: cell line
Association: gene-cell line associations by copy number variation of gene across cell lines
Measurement: copy number variation by microarray

High copy number (214):
WDR41, AP3B1, SPZ1, MSH3, ATG10, CMYA5, CRSP8P, TBCA, SCAMP1, HOMER1, DMGDH, TENT2, SERINC5, LHFPL2, LOC644936, ALPK1, ZCCHC9, SSBP2, TIFA, THBS4, CKMT2-AS1, AP1AR, DHFR, BHMT2, ZFYVE16,
BHMT, OTP, FAM151B, MTX3, MIR5003, RASGRF2, ARSB, ANKRD34B, ZBED3-AS1, MTRNR2L2, JMY, ACOT12, CKMT2, PDE8B, TARBP2, MAP3K12, GOLGA6L10, ADAMTS7P1, ALOX5AP, SPAG16, DOCK3, ZNF890P, TPR, PRG4, HMCN1,
ORM1, GTF2H2, LOC647859, LOC652276, FLJ42627, LRP1B, EEF1DP3, PDPK1, RPSAP9, RFK, NAIP, MIR548AU, NMRK1, MAOA, PPP1R2C, OSTF1, ATP1A4, FOXB2, CARNMT1, C9orf40, KCTD5, GCNT1, RORB, PCA3, NCOA1,
PRUNE2, ITSN2, TRPM6, ERVK13-1, FAM47C, TM4SF20, FLJ20518, PCSK5, LINC01281, ANXA1, DYNLT3, XK, CYBB, MAGEB16, TMEM47, RASEF, OTC, SRPX, C9orf153, CFAP47, FAM47B, ISCA1, TUT7, TLE4, GPR82,
GPR34, RPGR, H2AP, UBQLN1, IDNK, MTRF1, MIR5006, RGCC, OR7E37P, NAA16, KBTBD7, VWA8-AS1, VWA8, PSAT1, DAP3, TLE1, MSTO2P, AKAP11, TNFSF11, VPS13A-AS1, AGTPBP1, WBP4, NYX, LOC100132831, SUGT1P3,
MID1IP1, LOC440173, LINC02872, GAS1, LOC100506834, LOC494127, VPS13A, KBTBD6, DAPK1, MIR320D1, CTSL3P, CTSL, FAM216B, GOLM1, SPATA31D4, SPATA31D3, SPATA31D5P, SPATA31D1, DUSP21, MAOB, GNA14, DDX3X, MPC1L, CXorf38, ATP6AP2,
MED14, USP9X, CASK, BCOR, LANCL3, LACC1, CCDC122, QRICH2, ELF1, RMI1, HNRNPK, QNG1, MIR7-1, SPIN1, MIR621, GUSBP9, GKAP1, DGKH, MRPS31, SLC25A15, FRMD3, LOC392364, CTSLP8, SPATA31E1, MIR4290,
LOC286370, S1PR3, NXNL2, LOC286238, MIR4289, NAA35, LOC389765, SLC28A3, FUNDC1, NDP, SPATA31C2, SORCS1, PRRG1, CKS2, MIR3153, SECISBP2, CDK20, SHC3, EXOSC8, ALG5, TPTE2P5, POSTN, NHLRC3, UNQ6494, MSI2,
LINC00366, NRAD1, TRPC4, FOXO1, CEP78, ENOX1, SMIM2-IT1, CSNK1A1L, MAB21L1, GADD45G, SUPT20H, LINC00571, RFXAP, UFM1

Low copy number (1308):
PRAF2, GP6, SPIN4, LINC01278, TFE3, CCDC120, GRIPAP1, KCND1, OTUD5, BEND3, MYH3, POM121L1P, GGTLC2, SHOX, ZNF280A, ZNF280B, FAM161B, GK5, PRAME, LOC648691, OAS2, ZNF256, MGC2889, PLAAT1, ATP13A5,
MAGEF1, DEF6, ZNF76, FANCE, CLPSL2, RPL10A, TEAD3, TMEM207, GMNC, SNAR-I, MFN1, GNB4, ZNF639, KCNMB3, LINC01014, LHFPL5, SRPK1, CLPS, EBF1, MEGF9, CDK5RAP2, ZMAT3, MAPK13, ZNF274, ZNF8,
CLDN1, DVL3, ABCF3, ABCC5-AS1, HTR3D, PSMD2, SNORD66, CAMK2N2, EIF4G1, EIF2B5, CHRD, THPO, HTR3E, CLCN2, FAM131A, POLR2H, EHHADH-AS1, C3orf70, EPHB3, CLPSL1, MIR944, FLOT1, IER3, TUBB, ATAT1,
C6orf136, DHX16, NRM, PPP1R18, MDC1, CCDC50, PYDC2, ZNF418, ZNF587, SCUBE3, MIR5690, ARMC12, ZNF517, RPL8, ATP11B, SNHG33, LAMP3, B3GNT5, MCCC1, FLJ46066, USP13, MRPL47, NDUFB5, TULP1, TTC14,
SFTA2, GTF2H4, VARS2, MIR4640, DDR1, SLC26A8, MAPK14, CLDN16, PPARD, EHHADH, KIFC1, ZBTB9, MUC21, LOC100288842, PSMD5, ZSCAN1, C19orf18, LOC100128398, LTBR, ZNF16, BRPF3, PARL, ZNF544, ALG3, VWA5B2,
MIR1224, ABCC5, MAP6D1, HTR3C, LEMD2, MLN, LINC01016, KCNMB2, ZNF814, ZNF417, OSTN, SST, RTP2, LOC100131635, ZNF587B, RTP4, RPL39L, MIR1275, TCP11, SPDEF, SMIM29, HMGA1, PACSIN1, SNRPC, RPS10,
NUDT3, RPS10-NUDT3, C8orf33, SOX2, MCF2L2, HRG, TBCCD1, LOC253573, AHSG, CRYGS, FETUB, ACTL6A, CCDC39, SNORA81, SNORA4, SNORA63, ADIPOQ, MIR1248, ADIPOQ-AS1, SNORD2, RFC4, EIF4A2, DCUN1D1, CYP20A1, DAXX,
ZBTB22, TAPBP, PHF1, CUTA, MIR5004, LINC00336, GGNBP1, UQCC2, BAK1, STK38, B3GALT4, RPS18, HCG27, POU5F1, TCF19, HLA-C, MRPS18B, PRR3, MIR877, HLA-E, ABCF1, PPP1R10, GNL1, MUC22, C6orf15,
CDSN, MUCL3, PPIL1, FBXW2, UTS2B, CUTALP, PHF19, ZNF606, IGLL5, ZNF329, ZSCAN18, ZNF135, WDR46, PFDN6, RGL2, P3H2, MB21D2, TMED10P1, ZNF252P-AS1, ZNF252P, EVI5L, FLJ22184, LYPLA2P2, ETV7, CDKN1A,
RAB44, SRSF3, PXT1, DNAJC19, AP2M1, ECE2, KLHL24, BCL6, MIR219A1, HSD17B8, HCG25, VPS52, SLC39A7, RING1, HLA-DPA1, COL11A2, RXRB, RTP1, MASP1, TAF11, ILRUN, BLTP3A, OR14J1, TRIM27, OR5V1,
OR12D2, OR12D3, OR11A1, OR10C1, LOC100129636, LOC401242, ZNF311, OR2W1, OR2J3, OR2B3, NMRAL2P, ABI2, RAPH1, CTXN1, TIMM44, ELAVL1, IGF2BP2-AS1, SENP2, SYNGAP1, ITPR3, C6orf89, C5, ZNF7, TRAF1, PSORS1C2,
PSORS1C1, TRA2B, TPRG1-AS2, PEX5L, ZNF250, BNIP5, MIR3925, PSORS1C3, FXR1, VPS8, ZKSCAN4, ZSCAN26, NKAPL, ZSCAN9, TOB2P1, ZSCAN31, HCG4B, LPP-AS2, FLJ42393, HLA-DOA, OR2H1, DNAJB11, SCAND3, GPX5, ZSCAN12,
ZSCAN23, SNAPC2, TGFBR3L, LRRC8E, GSN, LINC00578, KNG1, PTGER3, ZKSCAN3, HLA-DMB, BRD2, RPP21, HLA-L, TRIM26, TRIM40, TRIM10, TRIM15, TMEM41A, CNTN5, CDH12, CNTRL, IGF2BP2, COMMD5, ARGFX, ZNF165,
ZSCAN12P1, H3C12, H2BC17, OR2B2, OR2B6, H2AC17, ANKLE2, POLR1H, PPP1R11, ZKSCAN8, ZSCAN16, PGBD1, TRIM31, LOC554223, HCG4, HLA-G, UBD, GABBR1, HLA-F, ANKS1A, GRM4, MAS1L, HLA-DQA2, GPX6, RAB14,
STOM, HLA-DMA, YEATS2, ZNF184, ZNF391, ZNF204P, LCORL, ADAMTS12, H4C9, H2BC11, H2BC12, H2AC12, H2AC11, MIR3143, PRSS16, LOC100270746, POM121L2, VN1R10P, HLA-J, NAALAD2, CHORDC1, PI16, SOX2-OT, MTCH1, H1-5,
H4C11, H4C13, H3C10, H3C11, LOC100131289, H2BC13, H2BC14, H2AC16, H2AC13, H2AC14, H4C12, H2BC15, H2AC15, GOLGA3, RNF39, MIR548AI, MOG, ZFP57, DGKG, PNPLA1, MAP2K7, PSMB8, TAP2, PSMB8-AS1, MCCD1,
TNXA, CYP21A1P, CYP21A2, TRIM39-RPP21, TRIM39, SNORD32B, OR2H2, KLHL6, TRIM77, HLA-DRA, RBM41, DNAAF6, PRPS1, RIPPLY1, PSMD10, HLA-DPB1, IFITM4P, LINC01015, FKBPL, ATF6B, TRIM64, ETV5, AIF1, NAP1L2, NAP1L6P,
PABPC1L2B, PABPC1L2A, COX8C, FAM226A, FAM226B, LYSET, MOAP1, GON7, UBR7, CHGA, MIR4490, ITPK1-AS1, FOLH1B, KAAG1, MRS2, ALDH5A1, NRSN1, FAM181B, SNORD84, NFKBIL1, ATP6V1G2, NCR3, TNF, LST1, LTB,
LTA, CCDC90B, SNORA70E, DDIAS, MICB, HDGFL1, C4B, DXO, WHR1, C4B_2, C4A, MIR1236, SIM1, TSBP1, ABT1, ZNF322, ROGDI, BTNL2, RADX, PWWP3B, TBC1D8B, COL4A5, TSC22D3, VSIG1, TEX13B,
HLA-F-AS1, TRPC5OS, IQGAP2, BTBD7, LUZP4, IL13RA2, SNORA35, MIR1912, MIR1911, MIR1298, MIR448, MIR764, MIR1264, BEX5, NXF4, GPRASP2, TCEAL6, HCG18, HCG17, XIST, MIR4646, APOM, LY6G5C, LY6G5B, CSNK2B,
GPANK1, C6orf47, CDX4, CHIC1, TSIX, MAP2K4P1, PHKA1, XKRX, NOX1, CSTF2, PCF11, RAB30-DT, RAB30, ACOT13, TDP2, C6orf62, DDX39B, ATP6V1G2-DDX39B, SNORD117, PRCP, ANKRD42, SNORD48, HSPA1B, SKIC2, NEU1,
SNORD52, SNHG32, CFB, EHMT2, NELFE, SLC44A4, ZBTB12, C2, VWA7, VARS1, SAPCD1, LY6G6C, LY6G6E, LY6G6D, CLIC1, MPIG6B, DDAH2, LY6G6F, ABHD16A, MSH5-SAPCD1, MSH5, H3C8, H2BC10, H4C7, H4C6,
H3C7, H2BC9, H2AC4, H2AC2P, SLC17A4, SLC17A1, TNXB, HMGN4, HCG11, LOC285819, BTN1A1, BTN2A2, BTN3A2, BTN2A3P, TPRG1, BTN3A3, MIR4492, UPK2, CCNC, PRDM13, HCG23, MORC4, RNF128, ALG13, CLDN2,
IRS4, COL4A6, RPL23AP64, FOXR1, ARCN1, DDX6, HLA-DPB2, UBE2DNL, FAM181A, FAM181A-AS1, CCDC197, TAF7L, RPL36A-HNRNPH2, ARMCX4, ARMCX1, HNRNPH2, TIMM8A, BTK, SRPX2, RPL36A, GLA, ZMAT1, LINC00630, ARMCX5, TMSB15A,
GPRASP1, ARMCX5-GPRASP2, GPRASP3, RAB40AL, MIR4329, VPS11, HMBS, H2AX, C2CD2L, DPAGT1, HYOU1, SLC37A4, MIR3656, TRAPPC4, RPS25, MIR374A, MIR374B, MIR421, MIR374C, ZCCHC13, MIR545, FTX, RLIM, UPRT, PBDC1,
CENATAC, TRMT2B, TMEM35A, CENPI, KCNE5, NXT2, DDX24, OTUB2, GMNN, KIAA0319, HLA-B, COQ3, TGIF2LX, CPXCR1, MCHR2-AS1, PNISR, MCHR2, HSPA1A, HSPA1L, LSM2, RIPOR2, H3C2, SLC17A2, H4C2, TRIM38,
H1-1, H4C1, H3C1, SLC17A3, H4C8, H1-2, SLC6A14, AGTR2, CT83, H2BC1, H2AC1, CMAHP, SCGN, BTN3A1, TSTD3P, NUP62CL, TCEAL3, TCEAL1, TCEAL4, HCG9, ATG4A, SERTM2, ESX1, CAPN6, TRIM49C,
LINC00240, TTC36, TMEM25, KCTD20, TREH, PHLDB1, CXCR5, BCL9L, TBL1XR1, ZNF711, POF1B, SATL1, AGPAT1, RNF5, EGFL8, ARMCX2, PPT2-EGFL8, PPT2, LOC100507547, PRRT1, PLS3, TSPAN6, SYTL4, TNMD, BEX4,
TCEAL8, MIR1277, BEX2, BEX3, TCEAL9, RAB40A, TCEAL2, TCEAL7, TCEAL5, AMOT, NBAT1, PRL, NLRX1, ABCG4, NHERF4, HINFP, SLC16A2, JPX, LOC100132741, LINC00891, MAGEE1, MIR384, MAGEE2, TTC3P1, BAG6,
SNORA38, AGER, PBX2, GPSM3, OR2J2, HLA-DOB, SOX4, UBTFL1, PSMB9, ID4, H1-3, HCG22, GLYR1, USP45, HFE, H1-6, H4C3, MIR650, TMEM31, POU3F4, GUCY2F, DCX, CRIPTO3, RTL9, POLR1HASP,
MPZL2, CD3E, CD3D, UBE4A, CD3G, ATP5MG, LOC100131626, IFT46, ZC3H8, ZC3H6, RGPD8, KYNU, TRPC5, IL1RAP, TSNARE1, ARMCX6, ARMCX3, RBMXL3, PCDH19, BEX1, ZCCHC12, IL13RA1, DRC12, PRIMA1, NEXMIF,
CITED1, RPS4X, OGT, TAF1, INGX, SLC25A5-AS1, PGRMC1, SLC25A5, PRRC2A, LONRF3, DRP2, SOWAHD, RPL39, SNORA69, TMEM255A, UPF3B, ZBTB33, RNF113A, NKAP, NKAPP1, RNF144B, NOX4, FAXC, H3C6, H2BW2,
TMSB15B, MORF4L2-AS1, MORF4L2, SLC25A53, AMMECR1, ZCCHC18, LOC286437, FAM199X, SNORD96B, RHOXF1, DDX3Y, MAP3K13, MPZL3, SCN4B, PIK3CA, TSKU, TMEM87B, MERTK, MIR100, MIRLET7A2, CPNE5, CCDC89, NXF5, MIR548A1, ANAPC1,
PIN4, ERCC6L, GCNA, CXCR3, RPS26P11, UNC79, NOTCH4, PICALM, ACSL4, ARL13A, STEEP1, LAMP2, UBE2A, NDUFA1, ATP1B4, MIR766, CD24, GPLD1, TLCD4-RWDD3, TAP1, THY1, C1QTNF5, RNF26, MFRP, USP2-AS1,
H2BC4, H2AC6, USP2, H2BC8, H2AC8, SCN2B, NAP1L3, CCHCR1, MCAM, IL10RA, MIR4493, PLP1, CYLC1, SRBD1, LOC150935, BSX, LOC341056, HSPA8, CRTAM, CLMP, FXYD6, KLHL4, CREBZF, TMEM126A, TMEM126B,
APOOL, LOC285847, KLHL13, FKBP5, WDR44, LHFPL1, GDPD2, ARR3, KIF4A, PDZD11, RAB41, ZDHHC15, FLJ44635, ABCB7, NONO, ITGB1BP2, GJB1, ZMYM3, DLG3, HDAC8, HDX, NKRF, SEPTIN6, AKAP14, CXCR4,
DARS1, BACE1-AS, BACE1, CEP164, H4C4, H2BC6, H4C5, H3C4, H2BC7, H2AC7, BTN2A1, LIPH, FAM133A, RNF214, OR8D4, OR6X1, OR4D5, OR6T1, NRK, SERPINA7, GLRA4, RAB9B, MID2, CHRDL1, OR10S1,
JAML, VWA5A, OR8G2P, KMT2A, FBLN7, JHY, FXYD2, FXYD6-FXYD2, BLID, MIR125B1, CBL, ASCC3, TMEM225, NXF3, DOCK11, MAGT1, PGK1, CYSLTR1, PGAM4, COX7B, TAF9B, P2RY4, AWAT1, FOXO4, SNX12,
IL2RG, CXorf65, SLC7A3, KIAA1210, CT47A7, CT47A4, CT47A3, CT47A2, CT47A1, CT47A9, CT47A8, GLUD2, CT47B1, CT47A6, CT47A5, CT47A12, CT47A11, CT47A10, CUL4B, IGBP1, ITPK1, SYTL2, THOC2, LOC643486, OR6M1,
ASB12, PABPC5, AMER1, MIR1468, H1-4, TRIM29, ARHGAP42, OAF, MIR3920, ZNF202, TEX13A, MIR3978, OR10G4, OR10G9, OR10G7, OR8B2, OR8B3, OR8B8, OR10G8, OR8D2, OR8G5, OR8G1, OR8D1, ACER3, OR8B4,
SH2D1A, CHM, FYRD1, PANX3, SIAE, OR8B12, OR8A1, TPTEP1, NLGN3, MED12, RTL5, TEX11, SLC25A43, TBCEL, TLCD5, FGF16, MCTS1, C1GALT1C1, SC5D, ZC4H2, APOA4, LGALS9B, LOC649133, PCSK7, H3C3,
H2BC3, TAGLN, LOC100652768, MTMR8, HEY2, H2BC5, HDDC2, LOC643623, C6orf58, RNF146, KIAA0408, MTCL3, ROBO4, SPA17, RSPO3, HEPN1, HEPACAM, CEP126, ANGPTL5, FRMD8P1, LAS1L, MIR100HG, CFAP300, CLVS2, ESAM,
NRGN, VSIG2, FABP7, SMPDL3A, SIK3-IT1, LOC100294145, TMPRSS13, ATP7A, POU2F3, ROBO3, RNF217-AS1, TMEM123, APOC3, APOA5, ZPR1, SIDT2, RTL3, HINT3, TRMT11, ECHDC1, CCDC15, CENPW, TMEM164, MSANTD4, ZC3H12B,
HLA-DQB2, NMBR, MSANTD2, ASB2, EFNB1, NALF2, BIRC2, MMP8, BIRC3, MMP1, MMP10, MMP20, NECTIN1, YIPF6, TMPRSS4, BCLAF1, MTFR2, MMP27, XIAP, TENT5D, APOA1, BUD13, TMEM218, LPAR4, MMP3,
WTAPP1, AASDHPPT, MIR4465, CASP12, CASP4, MIR3662, LOC643923, GJA1, ALKBH8, SERINC1, PAK3, RNF217, EDA2R, MIR676, TMEM244, SLC35F2, ARHGAP15, LOC100132078, ARHGAP18, C11orf87, MIR3668, STARD8, PJA1, SLN, HTR2C,
ATRX, CARD16, AR, ADAT2, PEX3, VTA1, FUCA2, MIR548M, GRAMD1B, P2RY10, MIR4328, HYMAI, SF3B5, AGBL1, PAFAH1B2, MMP12, KBTBD3, ARHGEF9, FEZ1, DDI1, ACAT1, E2F3, LINC01010, CARD17P, MMP13,
CARD18, ALDH8A1, CITED2, DCUN1D5, LRCH2, NHSL1-AS1, ELMOD1, SMLR1, CCDC28A, SLC2A12, HMGA1P7, HSF2, HPF1, TECTA, HCP5, HCG26, LINC01277, PSD2, MIR223, SH3BGRL, POGLUT3, AWAT2, LOC100132735, MIR4491, MMP7,
COLCA1, POU2AF3, SLC35D3, IL22RA2, POU2AF2, MIR548AN, CCDC83, OLIG3, CASP1, XRCC6P5, HYLS1, PUS3, CCN2, FDX1, LOC285740, LTV1, CTAGE9, OR2A4, ADGRG6, ENPP1, LOC645434, RDX, STT3A, TPD52L1, PATE4,
ACRV1, CHEK1, PATE1, PATE2, PATE3, THEMIS, ABRACL, REPS1, ARG1, LOC100507462, MYB, LOC200772, ARHGAP20, MBOAT1, YAP1, MICA, CUL5, ATM, OTUD6A, IP6K3, POU2AF1, LAYN, MIR34C, MIR34B, HOATZ,
NPAT, MED23, LOC100130476, MIR3167, KIRREL3-AS3, NHEG1, CASP5, DDX25, MIR4754, ZNF497, A1BG-AS1, A1BG, ZNF837, AADAT, RPUSD4, PDE7B, PBOV1, BRWD3, HMGN5, GPR174, ITM2A, LOC153910, STX11, ZC2HC1B, ENPP3,
DDX10, ZC3H12C, SIRAL1, SRPRA, FOXRED1, PERP, EI24, ECT2L, MIR3145, HEBP2, MIR4693, LOC643733, HECA, TBPL1, AHI1-DT, C11orf65, HEPH, SAMD3, ZNF324B, GRIA4, SIK3, BRD7P3, PLN, TNFAIP3, IL20RA,
LOC646862, RPS5, ZNF584, BCL2L11, CDON, HSP90AA6P, LOC100287632, PLAGL1, TEX12, IL18, PIH1D2, NKAPD1, GSEC, SLC37A2, EXPH5, RAB32, KATNBL1P6, TIRAP, RAB39A, VGLL2, NUS1, STK25, AKAP7, ZNF446, MTERF4,
ANO7, SLC27A5, ST3GAL4, BTG4, VSIG4, AHI1, ZSCAN22, UBASH3B

Gene list: NUDUL1
cell line derived from haematopoietic_and_lymphoid_tissue (Cancer Cell Line Encyclopedia)
